# dUTP diphosphatase activity

Organism: Gallus gallus
Source: Gene Ontology annotations
Aspect: molecular function
Evidence codes: IBA biological aspect of ancestor; IEA electronic annotation

Catalysis of the reaction: dUTP + H2O = dUMP + H+ + diphosphate.

Genes annotated directly (1):
- DUT (deoxyuridine triphosphatase): enables, IEA; IBA

Identifier: GO:0004170
Synonyms: dUTP pyrophosphatase activity
Parent terms: is a nucleoside triphosphate diphosphatase activity
